ZNF66 (zinc finger protein 66)
Homo sapiens, ChEA3, ARCHS4 co-expression library

Content: the 300 genes whose expression follows the factor's most closely across public RNA-seq samples

Co-expressed genes (300):
CDKL1, SULT1A1, PCNX2, MTHFD2P1, ADRB1, RPS3AP46, ALG14, HMGN1P14, SUZ12P1, SCUBE1, CACNA1A, RPS2P45, LRRC37A, TRIM72, PGBD4, GPR85, MYO3B, GPR35, EMX2, DCUN1D3, BCDIN3D, PCDHB1, ZSWIM1, ZBTB20, RNASEH2B,
PPARA, PPM1N, ZNF688, SFI1, PDGFA, RPGRIP1, PPIL6, CELF5, EFR3B, AFMID, SERAC1, UBTFL9, GBP1P1, PPIAL4G, MARVELD2, ZNF414, NPM1P14, TTC39C, PDE11A, CNR2, RHD, ZNF333, RSRC1, POU2F3, RREB1,
ZNF320, GDPGP1, CYCSP35, GPLD1, CDC42SE1, KLLN, TRIM41, HNRNPA1P54, ERCC4, UBTFL11, NIFKP4, ZNF578, USF1, VRK3, PTGIR, SENP2, RAB12, H2BC26, GPATCH2, FGF18, SYCP3, ANKS4B, FAM76A, RAD54L2, CD47,
SETSIP, ZNF70, ZNF652, DAW1, TFAP4, SCLY, WNT3, ZNF483, HTATSF1P1, MS4A10, MARVELD3, SHOX, SLC25A48, FAM110D, ZNF284, RAD52, KRTAP5-4, TLCD2, ZNF891, ZBTB8B, CPEB1, SYT14, USP27X, BTBD7P1, NPFFR1,
SDC3, FBXL17, HINT3, CA5A, KXD1, DR1, ZNF26, DUX4L52, U2AF1L4, OR10N1P, RNFT2, SPATA4, MOGAT3, FKBP9P1, SRGAP2B, DPP6, MYLK3, TIMM50, ZNF100, NUGGC, RIPPLY3, MIA2, FBXO48, TIAL1, BROX,
TOX4, SAMD12, LPIN3, ZNF506, PIGX, KCNMB1, ZC2HC1C, SHISA9, ADNP, HAUS5, TCF23, OR4A15, SCRG1, SLC25A45, ZNF527, PDZD7, DNAJB5P1, BCL10, BPNT1, KIR3DX1, ZNF793, ZNF969P, CSF2RA, EI24P3, SPATA17,
ZBTB8A, BTBD19, MCF2L2, ROR1, GSTO2, ATXN3, ZDHHC15, FAM221A, INTS6, LMO3, CCNDBP1, MSX1, MIR1915HG, CRB1, GCM1, MEIOC, PIAS2, HLA-V, FMR1, MAS1, OR7E126P, CCNC, LRRC74B, AP4S1, ZNF585B,
ZNF774, CEP43, LYPD4, ZNF850, RAB2B, TNRC6B, ZNF546, MROH7, MON1B, RPLP0P2, XPNPEP3, CCDC122, TCEANC2, DCLRE1C, GTF2IRD2, ZNF557, MORN3, WTIP, ZNF268, GANAB, METTL2A, TTC7B, RBM22P2, PKD1L2, ASB3,
MPV17L, METTL16, ANKS1B, HCAR1, NMD3, AP1M1, NEK8, U2AF2, TIPE1, INO80C, OR7D2, ZBTB25, ZNF200, PCBD2, ZNF713, ISY1-RAB43, DNAL1, HOOK2, MARCKSL1P2, KIF6, CCR4, CCNB3P1, TRIM73, OLA1P3, UPF1,
TMEM212, CACNA1D, TRPM4, SZRD1, HSP90AB7P, HNRNPFP1, ZNF8, RPS6KA5, PPIE, MOGS, LRTM1, HTN1, APH1A, ZNF665, DNASE1, ATXN7L3, RILPL1, FUT2, FAM228B, FAM124A, MEMO1, FGF8, CFAP92, PCDHA4, BCAS4,
NUCB1, SLC30A7, NFE2L1, GNB1, TSLIG3C, ZYG11A, HYKK, TTLL5, EXOSC6, CCDC125, STPG1, ACKR2, RPS6KA6, KCNJ3, SLC60A2P1, ZNF674, TRIML2, SLITRK5, EFCAB12, LRRC57, KCTD19, CFAP69, EIF4H, TEX9, NOG,
KCNJ6, TVP23C, RAD51C, P4HB, IL1RAPL1, ZNF19, PRPF19, BAG4, PXMP4, ZNF556, TRIM56, WBP2NL, ARID3A, AKT1, HDGF, TRAF7, ARF3, ZNF99, SKA1, METTL21A, HINFP, PITX1, CELF4, SEC61A1, YKT6
